Organism: Nakaseomyces glabratus CBS 138
Source: Gene Ontology annotations
Aspect: biological process
Evidence codes: IEA electronic annotation

Genes annotated directly: acts upstream of or within, IEA (5):
SOL3, CAGL0M10956g, GND1, SOL2, CAGL0K04235g

Further genes annotated to more specific terms (1):
- RKI1 (ribose-5-phosphate isomerase RKI1)

GO term: pentose-phosphate shunt
The metabolic process in which glucose-6-phosphate is oxidized to form carbon dioxide (CO2) and ribulose 5-phosphate, coupled to reduction of NADP+ to NADPH; ribulose 5-P then enters a series of reactions that can yield biosynthetic precursors (ribose-5-phosphate and erythrose-4-phosphate) and glycolytic intermediates (fructose-6-phosphate and glyceraldehyde-3-phosphate).
Identifier: GO:0006098
Synonyms: hexose monophosphate pathway; pentose phosphate pathway; pentose phosphate shunt; pentose-phosphate pathway
Parent terms: is a NADPH regeneration; is a glucose 6-phosphate metabolic process
Child terms with annotated genes: pentose-phosphate shunt, non-oxidative branch (1)
